Organism: Homo sapiens
Source: Harmonizome dataset TISSUES Text-mining Tissue Protein Expression Evidence Scores
Set type: tissue
Association: protein-tissue associations from automated text-mining of biomedical literature
Measurement: association by text-mining

Genes (10):
- NRL (neural retina leucine zipper)
- SCG2 (secretogranin II)
- PNMT (phenylethanolamine N-methyltransferase)
- ADCYAP1 (adenylate cyclase activating polypeptide 1)
- TH (tyrosine hydroxylase)
- GHRH (growth hormone releasing hormone)
- CRH (corticotropin releasing hormone)
- ACHE (acetylcholinesterase (Yt blood group))
- NPS (neuropeptide S)
- CALCA (calcitonin related polypeptide alpha)

Set: posterior periventricular nucleus
A nucleus of nerve cells in the intermediate hypothalamic area, lying in the posterior part of the third ventricle. (BRENDA Tissue and Enzyme Source Ontology, BTO_0002479)
